# MP_ABNORMAL_MASTICATORY_MUSCLE_MORPHOLOGY

Organism: Mus musculus
Source: MSigDB 2026.2.Mm, Mammalian Phenotype Ontology

any structural anomaly of any of the muscles responsible for the movement of the jaws during mastication, including the masseter, temporal, and medial and lateral pterygoid muscles

Members (9):
Csf1, Dlx5, Ednra, Gsc, Hoxb1, Ighmbp2, Morc2a, Pak1ip1, Tbx1

Exact source: MP:0004234
